Term: hereditary lymphedema
Species: Homo sapiens
Database: DISEASES (Jensen lab), knowledge channel; confidence from 1 to 5
Description: A lymphedema commonly located in legs, caused_by congenital abnormalities in the lymphatic system.
Identifier: DOID:0050580
Synonyms: congenital familial lymphedema; congenital hereditary lymphedema; congenital hereditary lymphedemas; hereditary lymphedemas; PCL; primary congenital lymphedema
Parent terms: is a lymphedema; is a genetic disease
Child terms with annotated genes: hereditary lymphedema I (1)

Genes annotated directly (1):
- FLT4 (fms related receptor tyrosine kinase 4): confidence 5, MedlinePlus
